# Autosomal dominant severe congenital neutropenia ORPHA:486

Organism: Homo sapiens
Source: Enrichr library Orphanet Augmented 2021
Set type: genes associated with a disease
Resource: http://www.orphadata.org/

Genes (104):
- ADAM8 (ADAM metallopeptidase domain 8)
- ADGRE5 (adhesion G protein-coupled receptor E5)
- ADPGK (ADP dependent glucokinase)
- ALOX5AP (arachidonate 5-lipoxygenase activating protein)
- ANXA2R (annexin A2 receptor)
- APOBR (apolipoprotein B receptor)
- ARHGAP30 (Rho GTPase activating protein 30)
- ARHGAP45 (Rho GTPase activating protein 45)
- ARHGEF1 (Rho guanine nucleotide exchange factor 1)
- ARPC1B (actin related protein 2/3 complex subunit 1B)
- ARPC2 (actin related protein 2/3 complex subunit 2)
- ARPC3 (actin related protein 2/3 complex subunit 3)
- BATF (basic leucine zipper ATF-like transcription factor)
- C19orf38 (chromosome 19 open reading frame 38)
- CAP1 (cyclase associated actin cytoskeleton regulatory protein 1)
- CASP8 (caspase 8)
- CD244 (CD244 molecule)
- CD300C (CD300c molecule)
- CD58 (CD58 molecule)
- CEACAM4 (CEA cell adhesion molecule 4)
- CEBPE (CCAAT enhancer binding protein epsilon)
- CKLF (chemokine like factor)
- CORO1A (coronin 1A)
- CSK (C-terminal Src kinase)
- CST7 (cystatin F)
- DEF6 (DEF6 guanine nucleotide exchange factor)
- DOK2 (docking protein 2)
- EDEM2 (ER degradation enhancing alpha-mannosidase like protein 2)
- ELANE (elastase, neutrophil expressed)
- ELF1 (E74 like ETS transcription factor 1)
- ELF4 (E74 like ETS transcription factor 4)
- FERMT3 (FERM domain containing kindlin 3)
- FUT7 (fucosyltransferase 7)
- GFI1 (growth factor independent 1 transcriptional repressor)
- GMFG (glia maturation factor gamma)
- GMIP (GEM interacting protein)
- GPR132 (G protein-coupled receptor 132)
- GPSM3 (G protein signaling modulator 3)
- HCST (hematopoietic cell signal transducer)
- HSH2D (hematopoietic SH2 domain containing)
- ICAM3 (intercellular adhesion molecule 3)
- IFI30 (IFI30 lysosomal thiol reductase)
- IFI35 (interferon induced protein 35)
- IGFLR1 (IGF like family receptor 1)
- IKBKE (inhibitor of nuclear factor kappa B kinase subunit epsilon)
- IL10RB (interleukin 10 receptor subunit beta)
- IL2RG (interleukin 2 receptor subunit gamma)
- IRAK4 (interleukin 1 receptor associated kinase 4)
- ITGAL (integrin subunit alpha L)
- ITGB2 (integrin subunit beta 2)
- ITGB7 (integrin subunit beta 7)
- LPXN (leupaxin)
- LSP1 (lymphocyte specific protein 1)
- MAN2B1 (mannosidase alpha class 2B member 1)
- MTMR14 (myotubularin related protein 14)
- MYD88 (MYD88 innate immune signal transduction adaptor)
- MYO1G (myosin IG)
- NCF1B (neutrophil cytosolic factor 1B (pseudogene))
- NCF1C (neutrophil cytosolic factor 1C (pseudogene))
- NCF4 (neutrophil cytosolic factor 4)
- NKG7 (natural killer cell granule protein 7)
- NMI (N-myc and STAT interactor)
- OSM (oncostatin M)
- OSTF1 (osteoclast stimulating factor 1)
- P2RY8 (P2Y receptor family member 8)
- PRR13 (proline rich 13)
- PRSS57 (serine protease 57)
- PSMB10 (proteasome 20S subunit beta 10)
- PSME1 (proteasome activator subunit 1)
- PSME2 (proteasome activator subunit 2)
- PTPN6 (protein tyrosine phosphatase non-receptor type 6)
- PTPN7 (protein tyrosine phosphatase non-receptor type 7)
- RAB27A (RAB27A, member RAS oncogene family)
- RAB44 (RAB44, member RAS oncogene family)
- RAC2 (Rac family small GTPase 2)
- RASAL3 (RAS protein activator like 3)
- RASSF1 (Ras association domain family member 1)
- RASSF5 (Ras association domain family member 5)
- RGS19 (regulator of G protein signaling 19)
- RHOG (ras homolog family member G)
- RNASE2 (ribonuclease A family member 2)
- RNASE3 (ribonuclease A family member 3)
- RNF166 (ring finger protein 166)
- RPS6KA1 (ribosomal protein S6 kinase A1)
- S1PR4 (sphingosine-1-phosphate receptor 4)
- SELPLG (selectin P ligand)
- SHKBP1 (SH3KBP1 binding protein 1)
- SIPA1 (signal-induced proliferation-associated 1)
- SPNS3 (SPNS lysolipid transporter 3, sphingosine-1-phosphate (putative))
- SRP54 (signal recognition particle 54)
- STK10 (serine/threonine kinase 10)
- STX11 (syntaxin 11)
- STXBP2 (syntaxin binding protein 2)
- TASL (TLR adaptor interacting with endolysosomal SLC15A4)
- TCIRG1 (T cell immune regulator 1, ATPase H+ transporting V0 subunit a3)
- TIPE2 (TNF alpha induced protein 8 like 2)
- TMC8 (transmembrane channel like 8)
- TRADD (TNFRSF1A associated via death domain)
- TRIM21 (tripartite motif containing 21)
- UNC93B1 (unc-93B1 regulator of TLR signaling)
- VASP (vasodilator stimulated phosphoprotein)
- VAV1 (vav guanine nucleotide exchange factor 1)
- WAS (WASP actin nucleation promoting factor)
- ZC3H12A (zinc finger CCCH-type containing 12A)
